# ammonium homeostasis

Organism: Arabidopsis thaliana
Source: Gene Ontology annotations
Aspect: biological process
Evidence codes: IBA biological aspect of ancestor

Any biological process involved in the maintenance of an internal steady state of ammonium.

Genes annotated directly: involved in, IBA (5):
AMT1;1, AMT1;3, AMT1;4, AMT1;2, AMT1;5

Further genes annotated to more specific terms (1):
- AT5G61350 (Protein kinase superfamily protein)

Identifier: GO:0097272
Synonyms: ammonia homeostasis
Parent terms: is a inorganic ion homeostasis
Child terms with annotated genes: intracellular ammonium homeostasis (1)
